Organism: Homo sapiens
Source: Enrichr library lncHUB lncRNA Co-Expression
Set type: genes whose expression correlates most with the named gene across public RNA-seq samples
Resource: https://amp.pharm.mssm.edu/lnchub/

Genes (100):
ABHD16B, ARIH2OS, ARL2, ARL2-SNX15, ATP6V0C, BRD3OS, C11orf68, C11orf71, C16orf86, C1orf122, C3orf18, C9orf50, CBY3, CCDC106, CDIP1, CFAP68, CNBD2, COG8, COX8A, CUEDC2, CUTA, CYB5D2, DCTN3, DEAF1, DNAJC30,
DOK5, DUSP28, EID2B, ENDOV, EVI5L, FAM218A, FBXL9P, FBXO44, FDX2, FMC1, FNDC10, FUZ, G6PC3, GABARAP, GPR137, HABP4, HIRIP3, HSD11B1L, INCA1, JMJD8, KAT8, LRRC24, LRSAM1, LYRM9, MDP1,
MED22, METRN, MLST8, MORN4, NAA80, NDUFAF3, NICN1, NPRL3, NRSN2, NT5M, PEX39, PPP1R3F, RNASEK, RNF208, RTL8C, SAMD14, SLC25A11, SLC25A23, SLC48A1, SMARCD3, SMIM29, SPACA9, STKLD1, STUB1, TCEA2,
TCTA, TIGD5, TMEM129, TMEM203, TMEM42, TMEM8B, TSR3, TTLL1, TZMP1, UCK1, URM1, VEGFB, VPS37D, VPS9D1, WBP2, ZBED11, ZER1, ZNF34, ZNF580, ZNF688, ZNF747, ZNF821, ZNF835, ZNF843, ZSCAN1

Gene set: MAN1B1-DT
